Rhynchosciara americana: curated Gene Ontology annotations
Source: UniProt-GOA
Evidence codes: ISS sequence or structural similarity

nucleosome (cellular component, GO:0000786)
- His4 (Histone H4): part of, ISS

DNA binding (molecular function, GO:0003677)
- His4: enables, ISS

nucleosome assembly (biological process, GO:0006334)
- His4: involved in, ISS
